Organism: Homo sapiens
Source: Enrichr library Rare Diseases GeneRIF ARCHS4 Predictions
Set type: genes associated with a disease
Resource: https://www.ncbi.nlm.nih.gov/gene/about-generif

Genes (200):
ACSL1, ACSL4, ACTR3, ADGRE2, AIF1, AMPD3, AOAH, APOBEC3A, APOL6, AQP9, ARAP1, B4GALT5, BACH1, BCL2A1, BCL3, C3AR1, C5AR1, CASP1, CASP4, CASP5, CCR1, CCR5, CCRL2, CD274, CD68,
CD86, CEBPB, CHST15, CLEC4D, CLEC4E, CLEC7A, CMPK2, COXFA4L3, CPPED1, CR1, CSF2RB, CTSS, CTSZ, CYBB, CYP11A1, CYP11B1, CYP17A1, CYP21A2, DDX60L, DHX58, DTX3L, EHD1, EMILIN2, EPSTI1, FCER1G,
FCGR1A, FCGR1BP, FCGR1CP, FCGR2B, FCGRT, FDX1, FGL2, FLVCR2, FPR2, FTL, GBP1, GBP2, GBP5, GCA, GCH1, GNS, GPR84, GRN, HCAR2, HCK, HELZ2, HERC6, HEXB, HMOX1, ICAM1,
IFI30, IFIH1, IFIT1, IFIT2, IFIT3, IFNGR2, IGF2R, IGSF6, IL13RA1, IL1RN, IL6R, IRAK2, ITGA5, ITGAX, KDM7A, LACTB, LAP3, LCP1, LILRA6, LILRB1, LILRB2, LILRB3, LILRB4, LIPN, LITAF,
LRRK2, LYN, MAP3K5, MBD2, MBNL3, MNDA, MS4A7, MX1, MX2, MXD1, N4BP1, NADK, NAMPT, NAMPTP1, NCF2, NFKB2, NIBAN1, NINJ1, NLRC4, NOD2, NPC1, NPC2, NPL, OAS1, OAS2,
OAS3, OASL, OGFRL1, OSCAR, P2RY13, PARP12, PARP14, PARP9, PI4K2B, PICALM, PIK3AP1, PIK3R5, PILRA, PLAUR, PLEKHO2, PLSCR1, PLXNC1, PRKCD, PTAFR, PTGS2, PTPRC, PTPRJ, RAB20, RGS2, RIGI,
RNF149, RNF19B, RNF213, RPS6KA3, RSAD2, SAMD9L, SAMHD1, SBNO2, SCARB1, SECTM1, SERPINA5, SIGLEC1, SIGLEC5, SIGLEC9, SLAMF7, SLC15A3, SLC6A6, SMCHD1, SOD2, SPHK1, SQOR, SRC, SRXN1, STAR, STAT1,
STX11, TAP1, TBXAS1, TDRD7, THEMIS2, TLR1, TLR2, TLR4, TLR6, TLR8, TNFAIP2, TNFRSF1B, TNFSF10, TNIP1, TRANK1, TREM1, TREML4, TRIM25, TYMP, UNC93B1, USP12, VASP, VNN2, ZC3H12A, ZNF267

Set: X-linked adrenal hypoplasia congenita
